Gene set: HKA1
Species: Homo sapiens
Database: Harmonizome dataset DepMap CRISPR Gene Dependency
Description: Cutaneous Squamous Cell Carcinoma cell line (Cancer Dependency Map)
Link: https://depmap.org/portal/cell_line/ACH-001521
Set type: cell line
Association: gene-cell line associations by sensitivity of cell line to gene knockdown
Measurement: relative cell proliferation

Genes (493):
IL16, ELMO3, CDH20, CAPN6, LONRF3, UGGT1, DENND2B, EFR3B, EFCC1, SIRT5, STPG3, KCTD18, CPE, COL8A2, OR1L3, NEU2, HEXA, WDR17, CLEC11A, VASH1, DNAH2, ADAMTS13, SLC9A5, CTIF, MBOAT4,
CD82, MKNK2, RSPRY1, CIMIP5, BCL6B, MAPK3, MYOM3, PTPRO, CLIC6, ATP2B3, PTGIS, TRPV2, TFF1, CAMKK1, MAP3K2, DNAAF11, TMEM74, IDO1, ADAMTS9, C2CD2, FBXL14, PRPSAP2, SERPINB5, SLC45A4, OR5V1,
EIF4G3, C22orf42, RERE, ZBTB7C, UBP1, PRLHR, TMC2, AKT1S1, ZDHHC4, SRPX2, UCMA, TAP2, IRF2, GRIA2, ANKRD46, MYL6B, FERMT1, GLDN, UBE2L6, KIF7, CLDN18, RAB31, C3orf22, AK1, SUV39H2,
ZNF789, PCSK9, FREM3, PIAS4, RTP3, ZSCAN25, OPN4, LIMCH1, ITGA3, CYP1A1, SNAI2, NDUFV3, PRR29, AHRR, BNC1, TGFB1I1, SNAP25, ZNF169, OSBP2, ADAP1, GPR17, PCARE, CALHM3, OTUD1, ITGA4,
TSC1, OR2Z1, SNED1, NPBWR2, LCN2, OR14I1, IGFL2, TMCO4, SGCE, CRYGN, TXNDC5, BTBD6, BIN1, HUNK, OR2L2, BAIAP3, EHMT1, SKOR2, RAB5B, BSX, C6orf89, MMUT, EPHX3, AASS, CSF1R,
CACNA1A, DAPK3, SCARF1, SIRPB1, CD164L2, PLA2G2F, CYB5D2, ANGPT2, PEAK3, CCDC124, TP63, RTN2, FHIP2B, SGCA, PREX2, TCP11, DNAJC13, TBC1D14, ZDHHC1, C8orf33, AGBL5, CFAP58, CPN1, MMP24, OR51I1,
NPC2, CLCN6, TRIM32, NOXA1, GFOD2, SMURF1, LCN15, RAB3B, SEC14L3, OR3A1, DENND2D, TEX9, MMP2, CLDN19, ARSB, OR5T1, GABRA4, CNIH3, CHRND, RTP5, OR51Q1, MYMK, OR2T6, DBNDD1, ZNF48,
S100A9, CEP250, OR1M1, RNF224, OTOP3, IL1RN, STT3B, AFM, KRTCAP2, TSPAN33, FAM110D, B3GNT9, CFAP70, OR4X1, KRT75, ZNF227, NSUN7, FOXD3, SLITRK4, ZNF469, FCAMR, ST3GAL5, DDX25, RAF1, SLC35B3,
RAB5C, OR4D1, SLC27A4, IL9R, PRDM9, TMIGD3, ZNF646, SCARF2, EIF4ENIF1, LEFTY2, KRT6C, DCANP1, MAGEB17, PCED1A, GREB1, WHRN, EHD4, ENPP6, LRRK1, TEX261, PCYT1B, LGALS12, GSG1, PCGF6, PLEKHG4B,
KRT73, DHRS9, CAND2, PIANP, BST1, AIMP1, RFC1, CERCAM, RAB40A, PTGDR, RFTN1, ARHGAP31, P4HTM, VPS8, DENND2A, PPP4R4, KHDRBS2, PRM2, SP1, LTBP2, TNNT3, ANO9, OPRM1, GLT1D1, ACTL7A,
DYNLT5, CHST1, SPMAP2L, GUCY1B1, SPANXN3, CCDC38, DIRAS3, IFNLR1, GPR19, ARHGAP9, L3MBTL1, TBC1D21, SEMG2, ZBED6, RANBP3, LAG3, TAP1, KRTAP10-10, XCR1, IZUMO3, MAGEB5, PMFBP1, CYP4F12, PIP4K2A, SLC60A1,
TMEM51, TICAM2, ZNF629, TM2D3, SELL, LUZP4, FNDC11, SSMEM1, BAMBI, ZNF696, TMBIM1, SERPINB7, SLC5A5, CNNM1, APOC2, THSD7A, CLPSL1, PCNX2, ODF1, MAGEF1, SLC44A3, TSC2, LELP1, CNBD2, TUBB2B,
ANK1, ZMYND19, EIF4EBP3, GFRA3, GPRIN1, PHC1, SLC35F3, PXN, PRDM8, FFAR4, OR4A16, ANKRD16, LRRC8B, HDAC11, TEKT2, ENGASE, PLOD2, RAPGEFL1, PDK2, SAP30, SERPINB9, KLF7, HMCN1, SFTPB, ATXN7L1,
NSMF, TIGD5, FTCD, SARDH, IRAK3, HGH1, KCNC4, PLCL1, AKR1B1, ZNF433, SLC52A3, ARSJ, FGD2, TMEM119, ARRB2, ZNF775, GPR68, ASB6, NMNAT2, DMRT1, TLR7, DOC2A, CD1D, TDP2, LRRC15,
SLC26A9, NMS, MAPK15, GJB5, MC3R, AMZ1, GALNTL6, CABLES1, CXCL14, PCDH8, AQP5, SAGE1, MMAB, PAXIP1, PCNX3, TRPV6, TM2D2, DNAJC16, TSSK2, EPHA4, CRACD, ESRRA, TAT, PCDHGA5, AZIN2,
SCN3A, SLC49A4, EDF1, CYP4F22, JAKMIP3, DNAH11, CCDC112, CPNE7, SLC6A12, P3H1, C8orf88, VAMP8, CEP15, CMPK2, NAV1, BNIP3L, CPEB1, COX8C, TMEM109, DOLK, GDPD3, GNGT2, GSDMB, C1QA, KCNN1,
GDF10, MT1H, DRD5, MCTP2, EPHA5, RIPPLY1, SALL3, HMGCL, RNF213, KIAA0319, NPM2, PALD1, APOE, TNFRSF18, SRD5A3, PDP2, IGSF6, RPGRIP1, FAM86B2, SRL, DBH, TMUB2, CCDC50, TAS2R30, ADAMTS14,
GSTCD, SLC9A3, GRM4, MYO5B, ZBTB8A, OPRL1, TMEM209, CDH10, SLC45A1, PROP1, CDH4, CIZ1, FSCB, CFAP46, C1QTNF2, ST6GALNAC6, LAMA2, TERT, TM4SF4, PLVAP, ST3GAL3, ACSM2A, ABTB3, TBC1D10C, SLC26A1,
MUC20, ADAMTSL2, GOLGA3, OAZ3, MAPT, TMEM61, FCGRT, MIIP, IL21R, TLR5, EMD, TM6SF2, OR4D9, GPLD1, ACTR3C, RASSF5, KATNBL1, RS1, APLN, FABP6, RHBDF1, ZNF185, SLC9A6, RPS6KB2, ENKD1,
ATF1, UBE2D4, RNF14, TEX101, HSPB3, SLC2A4, SPANXN5, FOXRED2, CDX4, PCNX1, IFNA6, MC5R, GLO1, SLC15A1, FUNDC1, ARHGDIG, ZNF728, ZNF681
